Organism: Xenopus tropicalis
Source: Gene Ontology annotations
Aspect: cellular component
Evidence codes: ISS sequence or structural similarity

Genes annotated directly (1):
- dazl (deleted in azoospermia-like): located in, ISS

GO term: mitochondrial cloud
A prominent mass in the cytoplasm of previtellogenic oocytes. The cloud contains both mitochondria and electron-dense granulofibrillar material (GFM) and is the source of germinal granule material.
Identifier: GO:0032019
Synonyms: Balbiani body
Parent terms: is a intracellular membraneless organelle; part of cytoplasm
